# autosomal dominant nonsyndromic deafness 71

Organism: Rattus norvegicus
Source: Rat Genome Database disease ontology annotations
Evidence codes: ISO sequence orthology

An autosomal dominant nonsyndromic deafness that has material basis in heterozygous mutation in the DMXL2 gene on chromosome 15q21.

Genes annotated directly (1):
- Dmxl2 (Dmx-like 2): ISO from OMIM; ISO from ClinVar PMID:25741868

Identifier: DOID:0080267
Synonyms: autosomal dominant deafness 71; DFNA71; HEARING LOSS, AUTOSOMAL DOMINANT 71
Parent terms: is a autosomal dominant nonsyndromic deafness
